# gga-miR-18a-5p

Organism: Gallus gallus
Source: miRDB v6.0
Method: targets predicted by MirTarget, scored from 50 to 100; a score above 80 is most likely real

Predicted targets, score 80 to 90 (63):
- ENC1 (ectodermal-neural cortex 1)
- NGLY1 (N-glycanase 1)
- LOC124416954 (heat shock 70 kDa protein 12A-like)
- MAP3K1 (mitogen-activated protein kinase kinase kinase 1)
- AEBP2 (AE binding protein 2)
- ZBTB20 (zinc finger and BTB domain containing 20)
- SH3BP5 (SH3 domain binding protein 5)
- ZNF628 (zinc finger protein 628)
- ATP8A1 (ATPase phospholipid transporting 8A1)
- FAM3C (family with sequence similarity 3, member C)
- ATXN3 (ataxin 3)
- FRYL (FRY like transcription coactivator)
- HIF1A (hypoxia inducible factor 1 alpha subunit)
- MFSD1 (major facilitator superfamily domain containing 1)
- SUCO (SUN domain containing ossification factor)
- YPEL5 (yippee like 5)
- PDE4D (phosphodiesterase 4D)
- ANGPTL7 (angiopoietin like 7)
- IGDCC3 (immunoglobulin superfamily DCC subclass member 3)
- SORBS2 (sorbin and SH3 domain containing 2)
- JMY (junction mediating and regulatory protein, p53 cofactor)
- SLC9A2 (solute carrier family 9 member A2)
- CLTCL1 (clathrin, heavy chain-like 1)
- NUP58 (nucleoporin 58)
- RAD51B (RAD51 paralog B)
- UCKL1 (uridine-cytidine kinase 1 like 1)
- LMO4 (LIM domain only 4)
- BHLHE41 (basic helix-loop-helix family member e41)
- TDRP (testis development related protein)
- CLPTM1L (CLPTM1 like)
- CDK6 (cyclin dependent kinase 6)
- MGAT4A (alpha-1,3-mannosyl-glycoprotein 4-beta-N-acetylglucosaminyltransferase A)
- BBX (BBX, HMG-box containing)
- SETD1A (SET domain containing 1A)
- FKBP14 (FK506 binding protein 14)
- EPHA5 (EPH receptor A5)
- TMIGD1 (transmembrane and immunoglobulin domain containing 1)
- EFCAB11 (EF-hand calcium binding domain 11)
- GRB10 (growth factor receptor bound protein 10)
- CCN2 (cellular communication network factor 2)
- PCMT1 (protein-L-isoaspartate (D-aspartate) O-methyltransferase)
- PHF2 (PHD finger protein 2)
- CBX7 (chromobox homolog 7)
- ETV6 (ETS variant 6)
- MAN1C1 (mannosidase, alpha, class 1C, member 1)
- GPR174 (G protein-coupled receptor 174)
- FNDC3B (fibronectin type III domain containing 3B)
- PDK3 (pyruvate dehydrogenase kinase 3)
- EPB41L1 (erythrocyte membrane protein band 4.1 like 1)
- SENP5 (SUMO1/sentrin specific peptidase 5)
- GORASP1 (golgi reassembly stacking protein 1)
- MCCC2L (methylcrotonoyl-Coenzyme A carboxylase 2-like)
- DUSP16 (dual specificity phosphatase 16)
- CLCN4 (chloride voltage-gated channel 4)
- ESR2 (estrogen receptor 2)
- HMBOX1 (homeobox containing 1)
- FADS2 (fatty acid desaturase 2)
- CA5A (carbonic anhydrase 5A)
- PPP2R5A (protein phosphatase 2 regulatory subunit B'alpha)
- MYNN (myoneurin)
- ISM2 (isthmin 2)
- DIRAS2 (DIRAS family GTPase 2)
- ASXL2 (additional sex combs like 2, transcriptional regulator)

Predicted targets, score 90 to 100 (33):
- MBOAT2 (membrane bound O-acyltransferase domain containing 2)
- NEDD4 (NEDD4 E3 ubiquitin protein ligase)
- SHISA5 (shisa family member 5)
- PHF19 (PHD finger protein 19)
- IGF2 (insulin like growth factor 2)
- MAP7D1 (MAP7 domain containing 1)
- PHC3 (polyhomeotic homolog 3)
- IRF2 (interferon regulatory factor 2)
- SH3BP4 (SH3 domain binding protein 4)
- LANCL3 (LanC like 3)
- KLHL20 (kelch like family member 20)
- METAP1 (methionyl aminopeptidase 1)
- AFF4 (AF4/FMR2 family member 4)
- TRIB2 (tribbles pseudokinase 2)
- SOS1 (SOS Ras/Rac guanine nucleotide exchange factor 1)
- NEDD9 (neural precursor cell expressed, developmentally down-regulated 9)
- FBXL3 (F-box and leucine rich repeat protein 3)
- ZNF367 (zinc finger protein 367)
- FRS2 (fibroblast growth factor receptor substrate 2)
- KLF11 (Kruppel like factor 11)
- WDFY1 (WD repeat and FYVE domain containing 1)
- GOLGA3 (golgin A3)
- TMX4 (thioredoxin related transmembrane protein 4)
- INSIG2 (insulin induced gene 2)
- MAL2 (mal, T-cell differentiation protein 2)
- YEATS2 (YEATS domain containing 2)
- ERI1 (exoribonuclease 1)
- SLC6A13 (solute carrier family 6 member 13)
- RORA (RAR related orphan receptor A)
- SAV1 (salvador family WW domain containing protein 1)
- ADD3 (adducin 3 (gamma))
- CBP6P1B (corneous beta protein family 6 subfamily P member 1B)
- PIK3R5 (phosphoinositide-3-kinase regulatory subunit 5)

Transcript models since retired from RefSeq, score 80 or more (64):
- XM_001233571
- XM_004935980
- XM_004935981
- XM_004935987
- XM_004937253
- XM_004949251
- XM_015275701
- XM_015276157
- XM_015276158
- XM_015277592
- XM_015278887
- XM_015278888
- XM_015278889
- XM_015278958
- XM_015281839
- XM_015283193
- XM_015283194
- XM_015283200
- XM_015283516
- XM_015283517
- XM_015284116
- XM_015285120
- XM_015285128
- XM_015285391
- XM_015285473
- XM_015285476
- XM_015285570
- XM_015285571
- XM_015285572
- XM_015285573
- XM_015285574
- XM_015285575
- XM_015285576
- XM_015285577
- XM_015285578
- XM_015285579
- XM_015285580
- XM_015285581
- XM_015285582
- XM_015285583
- XM_015285584
- XM_015285585
- XM_015285587
- XM_015285588
- XM_015285589
- XM_015285591
- XM_015285595
- XM_015285597
- XM_015285598
- XM_015285599
- XM_015286513
- XM_015286525
- XM_015288813
- XM_015289726
- XM_015291879
- XM_015292589
- XM_015292590
- XM_015294033
- XM_015296226
- XM_015296227
- XM_015296236
- XM_015298628
- XM_015299236
- XM_418589
